Organism: Canis lupus familiaris
Source: Gene Ontology annotations
Aspect: molecular function
Evidence codes: IBA biological aspect of ancestor; IEA electronic annotation

Genes annotated directly (3):
- GFER (growth factor, augmenter of liver regeneration): enables, IEA; IBA
- QSOX1: enables, IEA; IBA
- QSOX2: enables, IEA; IBA

GO term: flavin-dependent sulfhydryl oxidase activity
Catalysis of the reaction: [protein]-dithiol + O2 = [protein]-disulfide + H2O2 using FAD as a cofactor, leading to formation of disulfide bridges in proteins.
Identifier: GO:0016971
Synonyms: flavin-linked sulfhydryl oxidase activity
Parent terms: is a protein-disulfide reductase activity; is a thiol oxidase activity
